TG(24:0/20:4(5Z,8Z,11Z,14Z)/18:1(11Z))
Homo sapiens, Harmonizome dataset HMDB Metabolites of Enzymes

Link: http://www.hmdb.ca/metabolites/HMDB47464
Set type: metabolite
Association: protein-metabolite associations by manual literature curation
Measurement: association by literature curation

Genes (34):
- APOA1 (apolipoprotein A1)
- APOA4 (apolipoprotein A4)
- APOA5 (apolipoprotein A5)
- APOB (apolipoprotein B)
- APOC3 (apolipoprotein C3)
- APOE (apolipoprotein E)
- CD36 (CD36 molecule (CD36 blood group))
- CEL (carboxyl ester lipase)
- CES1 (carboxylesterase 1)
- CETP (cholesteryl ester transfer protein)
- CPT1A (carnitine palmitoyltransferase 1A)
- CPT1B (carnitine palmitoyltransferase 1B)
- CPT2 (carnitine palmitoyltransferase 2)
- DGAT1 (diacylglycerol O-acyltransferase 1)
- DGAT2 (diacylglycerol O-acyltransferase 2)
- LIPA (lipase A, lysosomal acid type)
- LIPC (lipase C, hepatic type)
- LIPE (lipase E, hormone sensitive type)
- LIPF (lipase F, gastric type)
- LIPG (lipase G, endothelial type)
- LPL (lipoprotein lipase)
- MGLL (monoglyceride lipase)
- MOGAT1 (monoacylglycerol O-acyltransferase 1)
- MOGAT2 (monoacylglycerol O-acyltransferase 2)
- MOGAT3 (monoacylglycerol O-acyltransferase 3)
- MTTP (microsomal triglyceride transfer protein)
- P4HB (prolyl 4-hydroxylase subunit beta)
- PLB1 (phospholipase B1)
- PNLIP (pancreatic lipase)
- PNLIPRP1 (pancreatic lipase related protein 1)
- PNLIPRP2 (pancreatic lipase related protein 2 (gene/pseudogene))
- PNPLA3 (patatin like domain 3, 1-acylglycerol-3-phosphate O-acyltransferase)
- PNPLA4 (patatin like domain 4, phospholipase and triacylglycerol lipase)
- SLC27A1 (solute carrier family 27 member 1)
